Organism: Homo sapiens
Source: Enrichr library Rare Diseases GeneRIF ARCHS4 Predictions
Set type: genes associated with a disease
Resource: https://www.ncbi.nlm.nih.gov/gene/about-generif

Genes (200):
AARS1, ABL1, ACACA, ACLY, AFF4, AFG3L2, AHCY, ANAPC1, ANKRD52, ANLN, AP2B1, APP, ARHGAP11A, ARHGAP35, ARPP19, ATAD2, ATP2A2, BLTP2, BPNT2, BTBD1, CAD, CANX, CAPRIN1, CARM1, CBX1,
CCDC47, CDC42BPB, CHD4, CKAP5, CLIC4, CLTC, CNOT1, CSDE1, CSE1L, CTNNA1, DAG1, DDB1, DDX21, DDX42, DESI2, DHX9, DPY19L1, DYNC1H1, DYNLL2, ECPAS, ECT2, EEF2, EIF3A, EIF3B, EIF3C,
EIF4B, EIF4G1, EIF4G2, EPRS1, ETF1, FAM168B, FAT1, FUBP3, FXR1, G3BP1, G3BP2, GANAB, GCN1, GNB1, GPR107, GTF2I, GTF2IP4, GTF3C1, HDGF, HDLBP, HEATR1, HECTD1, HNRNPA2B1, HNRNPA3, HNRNPL,
HNRNPU, HNRNPUL1, HS2ST1, HSPA9, HSPD1, HUWE1, HYOU1, IARS1, IARS2, ICE1, ICMT, ILF3, INCENP, IPO5, IPO7, ITPRID2, JPT2, KDM1A, KDM3B, KHSRP, KIF1C, KIF5B, KIFC1, KPNB1, KTN1,
LARP1, LMNB1, LMNB2, LRPPRC, LRRC59, LSM14B, MAP4, MCM4, MED13, MLEC, MTOR, NAA50, NACC1, NCAPD2, NCAPG2, NCKAP1, NDC1, NFE2L1, NOMO1, NONO, NOP9, NSD2, NUCKS1, NUFIP2, NUP153,
NUP205, OPA1, PABPC1, PABPC4, PAICS, PANK3, PDS5A, PIP5K1A, PKM, PPP1CC, PRKCI, PRKDC, PRPF8, PRRC2A, PRRC2B, PTPN11, RAD21, RAD23B, RANBP2, RBM12, RCC2, SACS, SCRN1, SENP3, SEPTIN2,
SERBP1, SETD7, SF3B3, SFPQ, SLC38A2, SLC7A1, SMARCC1, SMARCD1, SNRNP200, SPINDOC, SRSF1, SSRP1, STRN, SYNCRIP, TAF15, TASOR2, TCF20, TEAD1, TJP1, TM9SF3, TNPO1, TOMM20, TOPBP1, TPX2, TRAF7,
TRIM28, TRIP12, TRRAP, UBA2, UBE3C, UBFD1, UBP1, UBQLN1, UBR5, USO1, USP5, VCP, WDR5, WWC2, XPO1, XPOT, XRCC5, YAP1, YBX1, YES1, YWHAG, ZC3H7B, ZFP91, ZFYVE9, ZNF664

Gene set: Cafe au lait spots multiple
